Organism: Danio rerio
Source: FishEnrichr library Phenotype GeneRIF Predicted zscore
Set type: genes predicted for the term from their co-expression with genes already linked to it

Genes (32):
- arf1 (ARF GTPase 1)
- aspm (assembly factor for spindle microtubules)
- cd2ap (CD2 associated protein)
- cdc25b (cell division cycle 25B)
- cdh1 (cadherin 1, type 1, E-cadherin (epithelial))
- cnn2 (calponin 2)
- cnp (2',3'-cyclic nucleotide 3' phosphodiesterase)
- ctsk (cathepsin K)
- ehd1b (EH domain containing 1b)
- entpd1 (ectonucleoside triphosphate diphosphohydrolase 1)
- fn1a (fibronectin 1a)
- grna (granulin a)
- havcr1 (hepatitis A virus cellular receptor 1)
- ifi30a (IFI30 lysosomal thiol reductase a)
- itga5 (integrin subunit alpha 5)
- llgl2 (LLGL scribble cell polarity complex component 2)
- lyn (LYN proto-oncogene, Src family tyrosine kinase)
- mdm2 (MDM2 proto-oncogene)
- mfng (MFNG O-fucosylpeptide 3-beta-N-acetylglucosaminyltransferase)
- mmp14b (matrix metallopeptidase 14b (membrane-inserted))
- mpeg1.1 (macrophage expressed 1, tandem duplicate 1)
- msna (moesin a)
- nsmaf (neutral sphingomyelinase (N-SMase) activation associated factor)
- nusap1 (nucleolar and spindle associated protein 1)
- pitpnaa (phosphatidylinositol transfer protein, alpha a)
- ponzr1 (plac8 onzin related protein 1)
- rac1a (Rac family small GTPase 1a)
- rgs2 (regulator of G protein signaling 2)
- rnf213a (ring finger protein 213a)
- st14a (ST14 transmembrane serine protease matriptase a)
- stat6 (signal transducer and activator of transcription 6, interleukin-4 induced)
- tjp3 (tight junction protein 3)

Gene set: apoptotic DNA fragmentation
